Set: PMC10333092-aging-15-204811-s008.xlsx-Sheet1-Supplementary Table 7 20 Genes With The Strongest Protein-Protein Interactions With The SP100 Family SP100
Species: Homo sapiens
Database: Enrichr library Rummagene transcription factors
Study: PMC10333092
Set type: gene sets mined from supplementary tables of open-access papers
Resource: https://rummagene.com/

Genes (22):
PML, SUMO1, HSPA4, PIAS1, CLPP, SUMO2, DDX5, AURKA, TP53, RANBP2, UBE2I, SP100, RPA1, H3-5, NUP210, UBA2, SP110, SIRT1, H3-3A, STUB1, DNAJB1, DAXX
